Disease: dilated cardiomyopathy 1L
Species: Xenopus laevis
Database: Alliance of Genome Resources disease annotations
Description: A dilated cardiomyopathy that has material basis in mutations in the SGCD gene on chromosome 5q33.2-q33.3.
Identifier: DOID:0110436
Synonyms: CMD1L
Parent terms: is a monogenic disease; is a dilated cardiomyopathy
Evidence codes: IEA electronic annotation

Associated genes (2):
- sgcd.L (sarcoglycan delta L homeolog): implicated via orthology, IEA based on SGCD (Hsa)
- sgcd.S (sarcoglycan delta S homeolog): implicated via orthology, IEA based on SGCD (Hsa)
